basal body patch
Homo sapiens, Gene Ontology annotations

The region in the apical portion of multiciliated epithelial cells where the ciliary basal bodies cluster.

Identifier: GO:0120220
Synonyms: centriolar patch
Parent terms: is a cellular anatomical structure; part of apical part of cell
Aspect: cellular component
Evidence codes: IEA electronic annotation

Genes annotated directly (1):
- ACTG1 (actin gamma 1): located in, IEA
